Organism: Mus musculus
Source: Enrichr library MGI Mammalian Phenotype Level 4 2024
Set type: genes associated with a phenotype
Resource: http://www.informatics.jax.org/

Genes (43):
Bag6 Apaf1 Foxg1 Arx Dync2i1 Smarcc1 Eid1 Pgap1 Gsx2 Dkk1 Psap Hspg2 Slc1a2 Casp9 Ndst1 Ift172 Ncor2 Id4 Hydin Pcdh10 Zfp423 Lrp2 Adgra2 Ift88 Rfx4
Pax6 Dbn1 Ranbp1 Chd7 Shh Htt Dync2i2 Fzd3 Klf7 Arl6 App Tubb2b Hesx1 Mapk8ip3 S1pr1 Dmrta2 Lrp6 Lhx2

Gene set: Abnormal Telencephalon Morphology MP:0000787
